Organism: Homo sapiens
Source: DrugCentral

Targets (30):
- DRD1 (dopamine receptor D1): pKi 7.268; gpcr
- HTR3A (5-hydroxytryptamine receptor 3A): pKi 6.721; ion channel
- DRD3 (dopamine receptor D3): antagonist; pIC50 7.66; gpcr
- CHRM1 (cholinergic receptor muscarinic 1): pIC50 5.26; gpcr
- HTR1D (5-hydroxytryptamine receptor 1D): pKi 5.46; gpcr
- DRD2 (dopamine receptor D2): antagonist; mechanism of action; pKi 7.68; gpcr
- HRH2 (histamine receptor H2): pKi 6.682; gpcr
- HTR5A (5-hydroxytryptamine receptor 5A): pKi 6.11; gpcr
- HTR1A (5-hydroxytryptamine receptor 1A): pKi 5.61; gpcr
- HRH1 (histamine receptor H1): antagonist; pKi 8.2; gpcr
- DRD5 (dopamine receptor D5): pKi 7.125; gpcr
- KCNT1 (potassium sodium-activated channel subfamily T member 1): activator; pEC50 5.36; ion channel
- ADRA2A (adrenoceptor alpha 2A): pKi 6.821; gpcr
- ADRA2B (adrenoceptor alpha 2B): pKi 6.967; gpcr
- HTR2A (5-hydroxytryptamine receptor 2A): antagonist; mechanism of action; pKi 8.62; gpcr
- KCNK2 (potassium two pore domain channel subfamily K member 2): pIC50 4.7; ion channel
- CHRM3 (cholinergic receptor muscarinic 3): pKi 6.914; gpcr
- ADRA1A (adrenoceptor alpha 1A): pKi 7.509; gpcr
- HTR6 (5-hydroxytryptamine receptor 6): pKi 7.82; gpcr
- CHRM5 (cholinergic receptor muscarinic 5): pKi 6.829; gpcr
- DRD4 (dopamine receptor D4): antagonist; pKi 8.31; gpcr
- CHRM4 (cholinergic receptor muscarinic 4): pKi 6.087; gpcr
- ADRA2C (adrenoceptor alpha 2C): pKi 7.097; gpcr
- SLC6A2 (solute carrier family 6 member 2): pKi 5.244; transporter
- HTR1B (5-hydroxytryptamine receptor 1B): pKi 6.411; gpcr
- HRH4 (histamine receptor H4): pKi 5.297; gpcr
- HTR2C (5-hydroxytryptamine receptor 2C): antagonist; pKi 8; gpcr
- HTR1E (5-hydroxytryptamine receptor 1E): pKi 5.854; gpcr
- CHRM2 (cholinergic receptor muscarinic 2): pKi 6.376; gpcr
- ADRA1B (adrenoceptor alpha 1B): pKi 7.276; gpcr

Compound: loxapine
